# GSK-3 Inhibitor X

Organism: Homo sapiens
Source: DSigDB
Evidence: kinase inhibitor profiling, RBC panel

Targets (4):
- RET (ret proto-oncogene): 6.58% of control activity at 0.5uM
- FGR (FGR proto-oncogene, Src family tyrosine kinase): 14.77% of control activity at 0.5uM
- GSK3B (glycogen synthase kinase 3 beta): 14.25% of control activity at 0.5uM
- GSK3A (glycogen synthase kinase 3 alpha): 6.49% of control activity at 0.5uM
